Organism: Homo sapiens
Source: TFLink, small- and large-scale evidence (part 2 of 5)

Targets, continued:
PINLYP, LRP11, ATP6V1A, KIF9, SPATC1L, MCAT, NUDT3, BMS1, BAK1, SIRT7, ATP2B1, ZNF860, MMS19, AHRR, ARL15, FAM114A2, CLSPN, IRX4, KCTD16, PYCR1, SYT6, UBR5, TMEM45B, MRPL34, OR2T4,
ANKDD1A, ZSCAN2, DQX1, DCAF12L2, CLDN3, LRCH2, IGLV3-32, TBXAS1, IGHV2OR16-5, MYOC, YIPF4, NCOA2, PABPC1, KBTBD8, WDHD1, SRBD1, IL36G, LRP8, ALDH5A1, PFDN5, ZBTB20, TTC23, HOOK2, LY86, ZNF527,
TSLIG2, SLC22A4, SLC35A1, GNL2, NTS, GLRX2, TMED10, NKX3-1, ENTPD4, DOCK2, KRTAP2-3, FXYD1, TTC9B, ALAD, TRIP11, SCN5A, RGS16, UBXN7, LAMTOR4, IGHD5-12, LRGUK, TMEM179, OPRD1, PTAFR, CPLX2,
ELOB, PLXNA3, HBA1, NT5DC4, TMEM184A, EPHX2, FBN1, ADAD1, RCN3, IGLV1-44, RBM10, FSTL3, TIFAB, UNC5D, CD8B2, STMN2, GSTM4, ZMYM3, DIO2, ACTL6A, MFSD6, LUZP1, JUN, SYT4, PARP10,
FADS6, DCPS, STC1, DYNLT3, ZNF146, PLEKHG1, GRM6, SLC9A3, MIS12, ADGB, CBLB, RAN, DGKD, MIR1915HG, EFL1, IGF2BP1, PRSS53, MRPS18C, SLC19A4P, CNPY4, DPH1, TOMM20L, TMEM176B, RECQL4, SMTN,
TCP10L, UTP23, ANKZF1, CASC3, EPS8L3, CD164L2, ACACB, KIFC3, AMT, THYN1, ARHGEF4, LUZP2, NQO1, LDLRAD3, RBBP9, CROCC2, ADAM33, SLC5A1, SP9, INTS14, CYB5R1, XRN1, CKB, NMNAT1, CCDC6,
EML1, AP3M2, RAI1, TESPA1, HFE, LTBP3, SPATA3, MYBPC2, CRB3, AGFG2, IGLJ1, DNAH5, DAB2, C1QC, ALG3, IGSF11, STYXL1, HSPG2, SERAC1, BLMH, HDGF, CREM, CUL4B, FBXO34, NAA60,
ZNF654, DOCK6, MEF2A, SGF29, UBL4A, SLC16A2, ZNF547, SULT6B1, ZNF117, ZFTA, FZR1, SEC61B, TASP1, HDHD3, SNRPN, ESR2, VAPA, TAF5, SEPTIN10, SMIM10, MTA3, ZNF439, PDLIM3, ARL6IP1, CD99L2,
CCR1, SLC25A4, GFOD2, HSD11B1L, MCAM, IGKV1-33, KCNIP1, INO80B, ATXN7L1, CRISPLD2, ELOVL4, AGAP2, ARID4B, FBXL13, REEP1, AGK, AKNA, POU2F2, DBX2, RDH14, RAD23A, C18orf21, RLF, KMT2B, MRPS21,
EHMT2, BIRC7, RNF157, TG, CYP7B1, SKP1, NPAS3, TXLNG, STIM2, MMRN1, PECAM1, OSCP1, HIBCH, THUMPD3, ING4, MEST, IL17RB, COL28A1, GZF1, POC5, VSTM2B, DHRS4, CMYA5, GIPC1, GPR146,
GET4, RPP21, DLX4, LEMD1, FAM174C, ADAMTS8, WRAP53, ZBED8, SMC2, SAXO6, YTHDC2, AMMECR1, VCAM1, SAXO2, PALB2, NAALAD2, ZNF558, ZNRF1, RANGAP1, TTC27, GJD3, MMRN2, ANKRD40, ANKK1, SNF8,
MIDN, ATP6V1B2, ZSCAN30, RGS10, PDE7A, ITGB4, PALS2, TNNC1, SSTR4, ZNF211, IKZF5, COL8A1, ZBTB17, MTCH1, RPL35, VWA8, RNF169, BMF, TRAV38-2DV8, SLURP1, HLF, PUS3, ETHE1, SLC22A12, PTGR3,
SUCLG1, BAIAP2L1, DCAF12, SPOP, RPL26L1, RP9, TMEM67, TMEM82, RGL1, PRKAG2, NECAB3, ZNF738, KLHL42, NAA40, OR7G2, PRCP, PCDH20, TMEM210, GOLGA5, DENND11, TRAJ46, PAK3, PLCB3, SH2D2A, USP40,
LMAN2, KRT27, TGOLN2, MDH2, NDUFB4, ST6GALNAC6, MMD2, NELFA, ASPNAT, KLKB1, COX6B1, RNF144B, GSX2, DOK1, CEP250, TRBV3-1, TAF15, IFT54, GABRQ, GRIFIN, RFC1, ATCAY, TMEM201, RAMAC, NHLRC1,
FANCC, PNLIPRP3, CMSS1, DNM1L, CLSTN2, RHBDL1, C17orf100, SELL, HNF4G, NAA16, LCLAT1, AFF3, B3GAT3, PCDHB1, TGFBI, NCSTN, MTRFR, KIRREL3, CA7, RSPO3, ALDH3B1, TBC1D24, CDK11A, TRIM62, RAPGEF3,
FASTKD5, SLC30A2, TNFRSF12A, NEDD9, ARL6IP5, WEE1, LHX9, SPATA20, ATOH1, CYP4B1, SRCIN1, NPTN, TRIB3, CDH23, IMPDH1, ZNF761, SMG6, VWA7, MKNK2, ZNF181, THAP1, PPIA, SUPT6H, CDK5R1, CDC20,
GPC3, CASQ2, DYTN, ERBB3, HINFP, PRELID1, NAGK, KIF19, NUDT4, DHX35, WLS, NKX2-4, PSMA7, SDCBP2, SFTA3, CBX3, PIP4K2C, HOPX, MYL12B, LACTBL1, MT-ND4, RIMS3, SFTA2, PHF6, UBASH3A,
DECR1, EZH1, KCNC4, ZNF384, PKP2, POLD4, PCBP4, FNDC11, BIVM, TGFB2, DIRAS2, B3GLCT, PTK2B, SUN2, MCM3AP, MED17, QDPR, CTSC, SHMT2, PPIL4, KBTBD4, SPRY4, AZI2, CIZ1, HSPA6,
TMED7, ELOVL5, PROSER3, SPRR4, VGLL3, INPP5F, CEBPE, CDK2, HADH, FER, CISD2, OSBPL1A, PAH, EIF2A, BET1, BHLHE22, VPS35, NREP, SMURF2, MRM1, CDKL5, STOX2, MIS18A, SCFD2, TNK1,
MOB1A, C2orf76, NOS1AP, CFAP119, LYZL6, BRPF3, IGDCC3, SLC35F6, R3HDM4, INSYN1, HABP4, SLC7A9, SP140, TRGV2, USE1, TMEM17, CHMP4B, TRMT2B, IRX1, ST6GALNAC2, DEPP1, HMX1, ACTR3, DUS2, LY6E,
ZKSCAN7, EPHA1, BCAS1, TSNAXIP1, BMP8A, KRTAP12-1, PRKAB1, NDUFB11, REXO1, NR5A2, ITPKB, ZNF365, RFX6, TMEM107, RBPJL, CEP131, NPHS1, PFN4, HORMAD2, SPRYD3, ALKBH4, FBF1, SYNGR3, ZNF461, DIP2C,
FANCB, ZNF785, ANO1, TK2, PQBP1, SACK1F, MAPK11, ZNF525, LOXL2, FAM184B, CCL18, CSNK2B, PRSS2, SUSD6, S100A14, IL1RAP, LAMA2, TREX2, SLC13A3, TMEM106C, RTBDN, KCNG2, CNTNAP2, STX11, EMX2,
USP30, MEIS2, C11orf65, DNAAF3, CAB39, FTSJ1, VPS16, IL4I1, SLC7A14, CHST6, SP2, S100PBP, ZFP30, STEAP1B, IGLV7-46, HSD17B14, EPB41L1, GFRA3, RNASEK, ATP6V0A4, ZNF70, IER3, USP17L18, SLC4A10, ABCF2,
C11orf96, IGKV6D-41, NFKBIL1, SLC38A12, INTS2, TMEM256-PLSCR3, HNRNPL, SPEG, SETD1B, SNAPC2, RPL26, SAMD5, CDC6, COL3A1, TBC1D23, TMEM198, TMEM209, CHMP1B, RRM2, PABPC1L, ATP2B3, PRLHR, CHERP, ABCC8, PPIF,
TM9SF1, TMEM44, DNAJC22, RNF227, REXO2, ADAM11, ASCL2, CDCA7L, VCPKMT, NPC2, EPO, NKX6-2, CTNNA3, SLC36A1, SIRPD, CCR6, ZNF629, SPATA18, USP44, CEBPD, HPS1, UAP1L1, CEACAM7, CYP4F11, PARD3B,
TCN1, C9orf50, PLP1, GEMIN7, CCDC13, KRI1, TRAK1, TMOD2, USP36, TRAJ39, CACNG8, HERC5, MORF4L2, JRK, TRIM71, RRAGD, CABP7, CHRNG, RETREG1, METRN, TMED4, MPP2, E2F8, ADO, ADM,
AP1G1, SLC15A4, WFDC3, MERTK, ATP2C1, INTS10, ABCC3, FPGT, KRT14, CRIPTO, SCNN1B, IDNK, VCPIP1, NR3C2, ZNF701, ALDH3A2, RPL7, ATG2A, TMEM130, CAMSAP1, SLC35E2A, NKIRAS1, MMP10, ANKRD24, PPP1R11,
LAPTM4A, ATF5, TNNI3K, LRRC40, PLCG2, STPG1, PCK1, PLEC, MVB12A, SPDEF, DUOXA2, SYT7, PGLYRP2, MAP1LC3A, SYNE1, TTC33, TBP, TTK, DTD2, MMP17, RASSF8, CSK, RPS21, CENPC, SAR1B,
SCAF1, PRKAR1A, TAB1, GRIA2, ZMYND8, POTEF, MTMR6, PARD6A, SPATA33, CPM, NCR2, TTC16, LMNA, NACAD, RNASE7, DNAJB7, ATP6V0A1, TSLIG1, ZNF284, NDUFA10, PPFIA1, RBM47, ZNF573, MGMT, KLHL21,
THBD, MRC2, CDHR1, THUMPD1, ZBTB18, H1-4, RPS15, ELOVL7, GLUL, PRSS8, RIPK2, WASHC5, RPAP2, PCYT2, CAPZA2, KCNK2, RAB3GAP1, SCD5, CYBC1, KIF16B, IL17D, PWWP2A, TEKT1, VPS9D1, ADRA1B,
ATMIN, GPN3, H2BC17, RANBP17, ADCY8, RLIG1, E2F2, C5orf15, RPL7L1, BBIP1, GRAMD4, CYB561, CROCC, RHBDF2, FAAH2, ITGA10, SYNE3, ELOVL6, MAP1B, CLEC16A, STXBP3, CHRDL2, SLC30A8, DEK, CDK19,
GALNT1, SVIP, CTXN1, OSCAR, DDX11, TAFA1, MGRN1, POLR2H, MAFA, CD24, P4HA1, MPDZ, DIP2B, CCS, EXD3, UBXN2A, SRM, ZNF766, TRAM1, IRS4, C4orf17, TMEM259, NFRKB, DPP4, RPN1,
RBM28, TUBGCP4, DRC7, SLC66A3, TMEM134, DHX57, NRBF2, CTU2, CST3, MSRB1, CD27, EIF4EBP1, FOXL1, XPO7, PON2, C6, SNAPC1, CCDC185, CTSA, GPC4, BOC, MRTFB, SMPD3, KDM5B, CHD9,
SARAF, SLC46A2, PPP4R1, ZNF782, MEP1A, ACCS, BMAL1, NEK6, PPME1, CDX2, IKZF3, TMEM63B, LCP1, CNRIP1, FTCD, BORCS5, ALX1, ELP5, GNAO1, CCDC136, ANTXR1, BRMS1L, CD47, ZNF281, FERMT1,
CFAP90, ABHD12, RRM2B, ELAVL4, ZC2HC1C, NSMCE1, AGTRAP, RASGRF2, NUDCD2, BSN, SLC67A2, TUBB4A, EIF1AD, CCT8L2, GPR137B, SDF4, HOXC8, POU3F2, KCNK10, RAET1L, NTRK3, AKR1A1, KIF2C, YME1L1, ZDHHC18,
FAM199X, TLCD1, CNIH4, ARHGAP5, POC1B, SHROOM2, CGRRF1, GORASP1, SHB, TNIP2, CASP9, ARPC4, NECTIN4, HIRA, PIK3C2A, BRDT, NKX1-2, KRTAP12-4, TAAR5, KHDC4, C6orf15, KATNAL1, CUBN, AASDHPPT, LUC7L3,
BOP1, KLHL24, SPG21, KCTD21, TMCC3, UPF3B, PLCB2, PRDM5, NIBAN3, DDX50, HOXD1, RC3H1, PPP1CC, BAHD1, FAM153A, IGF2BP3, DNAAF10, MINAR1, ADAMTSL1, STX7, MEX3A, TNRC18, SPATA6, FBLN5, OPN3,
SNX33, SERGEF, SEMA4C, ARHGEF19, C22orf23, NTF4, TRIM65, INMT, CNBD2, TBC1D16, OLFM4, IGKV1-12, KLHL20, KLHL15, RAC2, LMO7DN, NCBP2AS2, GOT1, ELAVL1, SACK1B, NOSIP, ZBTB32, TUBA8, LCK, ZNF541,
ZNHIT6, SCAMP3, CDK14, VAV2, IFNL4, PPIG, DDIAS, FOXF2, TMEM11, TMEM271, PLEKHA7, INHA, PRKCB, CREBZF, GPM6B, THUMPD2, AKNAD1, ACKR3, CCDC183, SLC25A24, KCNN1, C7orf25, PRSS55, LRR1, CFB,
PCDH1, NEDD8-MDP1, COL9A2, CEBPZOS, CDK6, TMEM243, PGBDF, YAF2, TSPAN8, DTD1, FAM89A, AKAP5, CCDC171, TMEM154, TRAV5, TRABD2B, HENMT1, GPBP1L1, MATK, RNF128, ERMAP, PPP1R14D, SHISAL2B, LGALS1, FAT3,
PHEX, PPFIBP1, GDF1, TSC22D1, IGLV9-49, DCUN1D3, SLC25A36, IPO8, NPLOC4, SPART, IL40, PTH2R, NIFK, MORN4, RALYL, WDCP, CIB4, RABGAP1, GNB4, FUNDC2, PTPRR, MAGEB17, PLXNA4, APIP, TVP23C,
OGDH, MYB, PRKACA, FGFR2, EDDM13, NPDC1, IGSF1, FBXO10, FMO4, MPV17L, RNF182, ARL10, KYAT1, PCSK5, PCDHA4, GLT1D1, RPP25, ABCA13, MAFG, BRME1, OR5K2, ZNF280C, SMG5, MARCHF2, ZBED5,
CXCL3, IFITM1, NOTUM, TMF1, TCEANC2, DGKQ, SNX5, SLC39A3, CNIH1, IRAG2, RECQL, TMEM114, TRAJ32, SLC3A2, C3orf52, PARP8, MRPL4, SLBP, SEPTIN2, POLR3C, FIGNL2, RNF5, GRIN2D, RNF126, P2RX1,
HPS4, GBP7, SFXN3, PRDX2, VAMP4, GPR157, RASD1, SLC38A4, ADISSP, UBE2V1, PIGL, DCLK3, TRIM25, KBTBD7, BANP, CORO1B, SERTAD1, PCDHAC1, RAD9A, ATRX, NAA20, HOOK1, RTKN, FMN1, BROX,
KCNN2, ING1, PRMT3, EDC4, LRRC63, POU4F2, SETDB2, FOXA2, LURAP1, SPON1, PDE3A, SCAF8, NAT14, DRC5, COX18, OCC1, MT1H, NHSL1, PTPMT1, RAG1, FOXJ1, ERLEC1, NPHP4, EIF4G1, RPS11,
STARD7, LIN28A, DNAJC25, RIMKLB, NDUFA6, ZC3H10, HOXB8, TIPRL, TMEM74B, ZNF471, AGBL1, SLC35E4, KCTD7, ZNF397, H2AC7, HIPK4, GFPT2, CFAP70, ORMDL2, MAP3K5, RCC1, SERINC1, CRYBA2, SPACA5, THRSP,
LRIG3, CHDH, GP6, CEBPZ, TMA7, LYPLAL1, LSM1, RNASEL, MCRIP2, ABL1, PLA2G4F, TC2N, AKAP17A, SF3B5, ARSK, NDUFA11, LRRC3B, LRRC59, EBF3, CHAC2, DCPH1, FEM1A, UBE2T, ACSL1, NFXL1,
DRC1, PRR14L, KNTC1, FGD3, ECHS1, PLA2R1, JAG1, APEX1, PTF1A, POLR2F, RGS7BP, ZNF10, TENT5D, CSTA, CHRND, LRP1B, TMEM150C, LOC112694756, SPRN, ZSWIM2, USP14, ST6GAL2, ARFGEF1, SNAP47, TGM2,
RGS6, CEP55, KRTAP5-4, ARHGAP24, CLK1, COG5, TBCA, NOL3, PPP2R2B, PHF12, LOC441493, GRIP1, MAPKAPK5, GPR35, TBC1D8B, RSPH9, FMNL2, ASAH1, CALCR, PGAP4, FOXI2, CGNL1, RBMS1, ZDHHC8, SLC19A2,
PIAS2, PCDHGC4, CRCT1, PCK2, COL6A1, MT-ATP6, VTCN1, UBXN6, SERPINB13, IL24, NUDT7, KLHL34, PLEKHS1, SRR, TRIM33, DRC11L, MUCL3, IGLV4-69, RNF185, SPAG1, GNG5, PIN4, NCOR1, THOP1, HSP90B1,
ZZEF1, ERI1, TRMO, ORC1, SLC1A2, ARNT, NXPE1, MAP3K11, OAF, EIF1AY, NSRP1, PLPP2, BAZ2B, AFF2, SKIC2, TMEM123, PCYT1B, ATP2A3, ASAP3, SPAG5, APOL1, ST3GAL6, ATOX1, CHTF18, ALPL,
FERMT2, NAA35, C6orf132, SLC4A9, FAM162B, SCN3A, RUFY2, MMACHC, TCF21, KLHL11, ITK, SNX30, HNF1B, LPL, TRMT44, ZNF180, SNX11, ADAM15, MYLK3, TMEM53, FOLH1, CENPP, TARS1, MRPL50, AIM2,
ACBD3, CTBP2, FXYD7, HSPA4, ADRA1A, HNRNPDL, SBF2, PBK, CLRN1, PDX1, ZNF707, ZNF696, DNASE1, TBC1D7, RNF10, RNF103, PXDN, DNPEP, CBY1, E2F6, GLB1, C1orf74, PHOX2B, NEUROD1, PRDM14,
SLITRK3, FAM234B, FOXK2, CAVIN1, PCCA, NT5C3A, HCLS1, RAB40B, GNAL, MCF2L2, NPW, ZNHIT1, ZWILCH, OXT, CRYGS, LRRFIP2, SAP30L, LDAH, NCF2, LIPT2, CARD10, GET1, CATSPERG, MACROD2, TXNRD1,
TRIP12, CIDEA, VEPH1, KIFBP, GPR153, NCR1, SYT12, FUBP1, POM121C, CALCA, DHX34, GRAMD2A, RELT, GDF11, PERP, SEL1L3, SF3B4, CD96, CDPF1, RAP1B, EIF2B2, MED29, OXA1L, TIGD6, TCEAL5,
NOPCHAP1, CENPV, UBE2W, USP28, COPS8, NHSL3, PLOD3, ADPRH, PMM2, SPARC, SEC22A, FAU, TEKTL1, FRMD4B, NEU1, PLPPR4, ST8SIA6, ATP4B, BLOC1S6, APLNR, CRY1, RHOT2, TAS2R40, WBP1, ADCYAP1R1,
LINGO1, AHSP, DYSF, ALKBH6, ARHGEF9, RUSF1, POLE2, EBNA1BP2, NSD1, RPS4X, CRYBG2, CKAP5, UNG, ARFGAP3, TTL, FAM216B, LRRC1, ATP5MF-PTCD1, COL8A2, SLC26A10P, LAMA5, RIMKLA, CD1C, VPS52, CPLANE1,
IGLV3-12, OSBPL6, WFDC2, C14orf93, WSB2, ENPP7, EFEMP1, NOD1, MAF, HGFAC, ATP5PF, SYNC, PGRMC2, CD1E, NBN, TBL2, ABRAXAS2, METTL1, IQSEC1, RPRD1A, TRMT5, MBD2, SMTNL1, MRPL1, TNFRSF10C,
SMCO2, ZNF569, DAPP1, MEPCE, BAG2, DRC11, PRDM16, FOXN3, ARHGAP28, PDE1B, DNAI3, TTC6, S100A16, DNASE2, KDM8, RASA2, TSNAX, C2orf72, DNAJB4, MYCN, MAP4K5, OSBPL11, PAXBP1, PYGB, VAMP3,
TUBG2, CYP51A1, SCARB1, USP47, GNPTG, CCDC9B, DUS3L, KCNJ13, COL19A1, SAMD12, POLN, TNKS2, CLCN7, B3GNT5, NLRP12, TBC1D2B, CEP112, DNMBP, ASMTL, MARCHF6, CKAP2L, OGA, STARD10, DAP, PTPRD,
PRICKLE4, C8orf58, FOXC2, C9orf40, CYP2A6, SLC34A2, BMI1, ERC1, SOX1, ME2, ADGRF5, XAGE2, BICDL2, KIF27, C11orf71, CLDN14, ITIH1, PTMS, SPG7, CDH11, SEPTIN3, SOCS3, PSMC3IP, CCDC38, EDARADD,
FAM241B, TSPAN1, ORC6, MUC6, ENO4, TAFA4, C9, CHRNA7, GREM1, PTPN6, RAD51D, PDCL3, PARPBP, ATP6AP1L, ANK3, RASL10A, MROH5, POGZ, ABHD5, CEP97, ZNF683, PIK3C3, UTP18, WBP2, EEF2,
SH3BP5, ACSS2, CLDN11, H1-10, CDK5RAP2, TMEM18, AACS, RRP1B, ABAT, PDCD6IP, NOP53, LAMA3, NEUROG3, XPO1, DACT2, ATP11C, HHAT, DDX39A, LIMS2, GCC2, ERO1B, RPTOR, ETNK2, FKBPL, ARL16,
FZD7, ING2, AFAP1L2, RPF2, ZNF630, TNFSF13B, SHF, SHLD2, TMEM144, KRIT1, JUND, DROSHA, IGLV3-9, H2BC26, PAFAH1B3, TRAJ54, BACH1, TDRD5, ATR, FBLN7, BCL11B, BAZ1A, RASL12, C1GALT1C1L, KHNYN,
MAL, MRPS17, ADGRE2, MIA2, F2RL1, RGMA, H2AZ1, USP20, C22orf42, ISCU, RETREG2, HAPLN2, MASP2, PLAA, RSL24D1, UFSP2, DNAJC9, KSR1, SOD2, ACTN1, SEC14L4, IL20RA, CCDC181, SMIM29, TCF7L2,
ULBP1, MAP4, SLC16A14, MED18, WDR46, SYNGR4, ALDH6A1, CITED2, AP4E1, TYW2, AGPAT3, ZNF140, TTF1, NR4A2, CELSR3, BBC3, NDUFA5, NTHL1, MAP4K3, SNX24, CHST12, FAHD1, PPARD, ZSCAN31, RBM15,
MS4A13, NCBP2L, NEUROG1, CHST3, UTY, CLHC1, NUP160, MCFD2, EHMT1, FAR2, SAA1, ZNF687, NOP2, OLA1, PLK4, BCAM, ERI3, TOP2A, ABHD15, MSL1, STK39, OGFOD3, DYNC2I1, CHRNB2, C1QTNF1,
GANC, LMCD1, ARHGEF16, PEX11B, GABBR2, CLK2, CAPN14, COQ4, TCF24, MSS51, SACM1L, METAP2, SEMA3F, ADGRL2, COPRS, KLHDC4, CA9, ALDH1B1, SMIM26, CENPS-CORT, MSRA, SHE, APCDD1L, SPATA2, PITX3,
TRIM47, YTHDC1, DNAAF5, MAPK10, KRTAP4-8, MACC1, DUSP18, DLL1, POMT1, ALDH18A1, NATD1, SEC24C, DENND6A, ZNF563, PLAAT1, GPR141, ZNF354C, NIN, VASH2, MMP16, CRYGN, AP2A1, MARCHF1, GALNTL5, KCTD8,
CDYL, SYT5, HES3, NUP88, FOXG1, ABCC4, TRMT10B, XRCC1, CD109, RTN1, RFNG, BLNK, GALNT9, MTNR1A, MEDAG, MOGAT1, VSTM4, LAP3, DISP3, GCN1, ELAC1, HSD17B8, ATP4A, TRAIP, ZCCHC14,
DERL2, CELSR2, LMOD2, MORC2, MCOLN3, ELF2, LHX1, RABL3, SLC25A39, HMGA1, GALNT15, SNTB1, SMC1A, PPTC7, TRAM1L1, BLM, GPRC5A, NPY2R, RNF212B, TRAPPC6A, CDC42EP4, ATG101, HAPLN3, WDFY2, GARIN6,
MROH1, VILL, SLC15A3, CEP170, TRIM7, PPP1R17, SET, LRRC2, AQP2, YIPF1, ANKRD39, MSANTD3, LAPTM5, CCM2, FABP5, UTP11, CCDC7, CA3, NGFR, INSR, MAGI1, COPS7A, NBPF15, WDR76, ZNF613,
RMDN1, PRAMEF2, MTX3, CPNE1, ARMCX2, ARHGAP22, ANKRD49, SFTPA1, SPTLC2, SPECC1L, HES2, ASB18, RAB28, RFX5, CFAP184, MAP2K1, KCNQ4, RBM34, PSD3, COL5A3, FBXO44, OXSR1, SCG2, KDSR, CCDC163,
C15orf40, PPP6C, CCDC97, LRRC56, SLC35F1, LRTM2, EFNA3, TRIM42, SNRNP200, GUCD1, NHEJ1, CTSL, HHLA1, APOLD1, C14orf39, SS18L1, PITPNM1, MGAT5, SPR, RBM22, ARPIN-AP3S2, ACSM4, SPATS2, GNG11, DOCK10,
TYROBP, OR2C1, PSMB6, MTHFD1L, SLC16A6, ZC2HC1A, TTC38, SCUBE3, SLC18A3, HOXC13, LRRTM3, PIGY, PDF, POFUT4, MRPL46, RAB3GAP2, TMEM184B, TNFRSF19, WIF1, ZNF256, BAHCC1, ASF1A, RAPSN, SCAF4, TRPC6,
AGAP3, TRIM16L, FIMP1, NR2F1, CMTM8, CD1A, DCAF15, CSMD2, WDR93, SULT4A1, TMUB2, SPIN3, SSR3, MOV10, TRPM6, PPP1R1C, CDIP1, CH25H, FHIP2B, WDR44, GAPT, CHMP1A, UFM1, OSGEP, BTN1A1,
ZNF45, CRACD, HTR1A, LUM, CLRN2, APOC3, SSPN, GPRIN2, TRBJ1-2, TOE1, HSPB6, CKAP2, TSSC4, CDK17, DRAM2, EPB41L4B, MYBBP1A, STAP2, PRR34, GALR3, WIPI2, POU4F3, NPR1, C2orf42, HFM1,
SMDT1, ZNF136, MEIG1, PGCKA1, CXADR, MAP3K2, XKR9, ZNF616, RPRD2, PLPP7, POU6F2, PRADC1, UIMC1, NF2, MRPL36, R3HDM2, CCDC134, LRRC42, ZSCAN10, C20orf204, SCGB3A2, SLC24A2, PTRH2, UBE2E2, KANSL1,
COLEC11, MON1B, PROKR1, LYRM4, RFTN1, PDS5B, DACT1, FBXO16, GRK2, TFAP4, AQR, TGS1, ZNF12, FHL3, CRYGD, TSFM, SERINC4, KLHL9, KDM7A, BDH2, CISH, SPDL1, APH1A, PSMD2, SLC9A7,
ACAD11, SAMHD1, CNST, LRRC75A, SLC25A30, PPM1H, AHSA2P, CRACR2B, QSER1, GSDMD, LRATD2, RILPL2, COMMD9, DRD1, AFM, SYBU, SERPINE2, PLPBP, MYLIP, SLFN12L, POLR1B, MKX, KLF6, SLK, MTNR1B,
MAP2K7, FYB1, HSDL2, SBNO1, ALG1, SPIB, CRTC1, STRN3, KCTD5, ZNF22, UBE2J1, WARS1, WWTR1, ALOX15B, GEMIN6, PLA2G4C, IGKV1D-33, AMOT, HEATR6, IGLC7, C11orf91, GSG1, BABAM1, MESP2, CD2BP2,
NKX2-2, EPHA2, IL12RB2, MMP28, UNC93A, DLGAP3, BTF3L4, TSPAN3, NEXN, SYPL2, STON2, CELF3, MYL3, TIAM2, CYP19A1, LMAN2L, ZFP2, SERPINB2, TOGARAM1, ENY2, HTR6, CFAP299, SLC31A2, RGS3, FAT1,
HCRTR1, RBP2, CHODL, PLEKHA3, DALRD3, GCM2, SDR42E1, BORCS7-ASMT, RIT1, IL17RD, COG2, COL20A1, SEMA3G, RAC1, C1orf94, DGKK, NDUFA9, IQGAP2, ADPRS, CACYBP, TMEM181, CCND3, SFMBT2, PSME2, EXOSC2,
PRSS35, MRPL37, CDIN1, CISD1, NBEAL2, PPM1D, LARP1B, CCK, OR1I1, C16orf46, YKT6, HNRNPM, NUDT15, BGN, ZNF345, ANKRD28, ACTA1, ELAVL3, SH3BGRL2, OXCT1, INPPL1, PSMF1, ZNF227, PLK2, PIGX,
TEX15, ATG16L2, RRN3, CIBAR2, ARHGAP26, GPR6, GAS2L2, PEX7, SAP130, CATIP, REXO5, IFNA2, UQCC1, TRBJ1-4, PPIL2, EPHX1, KRT28, ZFTRAF1, RBPJ, CCL3, ATP13A2, CD300E, FLNA, CCDC59, ZNF703,
MANSC1, CRIP3, HARS2, ARHGAP1, SAMD10, PYGO1, NLRC5, TMEM220, SH2D3A, ACY3, SLC27A5, FAM163A, ACVR1B, TM9SF4, HYPK, WDR72, MGME1, ERI2, ZNF83, MAP3K15, CEP63, MAGEH1, MIPEP, ESRRA, COMTD1,
PTPRK, TMEM167A, PRELP, LARS1, COA5, HAUS4, ZNF668, RTN4RL1, CASR, ACRBP, TPR, SELENOI, SEC16B, COL1A2, SAMD8, CALCOCO2, ZNF879, ZNF584, B3GNT9, ACIN1, TMPRSS2, FSTL5, SLC7A6, MRPL47, DESI2,
PRAC1, GJC1, TRBJ2-1, PLPP1, PLXND1, ADAD2, FCN1, PLRG1, EIF4E3, BBOX1, SETD7, CFAP91, PROSER2, DNAJC28, PGAP2, PLAGL1, GTF2H4, PHF13, PHF3, PTPRG, CCNP, RPL38, CPSF6, IL12B, C1D,
INTS6L, ZFYVE21, KLHL18, PRUNE2, DLST, NLGN4X, ITGA8, CNPY1, SNAPC4, NEURL2, RUBCNL, TMEM63C, TRIM55, CRTC3, USF2, NONO, SLC20A1, NECTIN2, CPNE6, ELMOD2, ZFPM2, FGF13, DENND2D, ESR1, CAMLG,
CHST5, SPRR2D, SLC43A2, TCEANC, ATP5F1E, PACS2, TASOR, ETF1, FOXL2, VPS72, ZGLP1, CALY, TSPAN2, G3BP1, LMTK1, PDCL, HDHD5, C1orf232, MAP2K4, UBE2M, SSC4D, GDI2, RPAP1, MEX3C, DCHS2,
INKA1, METTL25, SETD9, ZNF736, MMAA, WDTC1, P2RY14, PIGS, EFEMP2, CRYZ, USP6NL, PIK3CG, APBA2, CTAGE1, PLEKHO1, GABRD, CEP43, C13orf42, IL17B, PRELID3B, ZNF154, GPR88, LYPD6, KCNA2, CYP27B1,
THAP3, FOXI3, SIN3A, PRND, PHF24, DIRAS1, ACSS1, KNDC1, NRN1L, PTGIR, PEDS1, SCD, SH3GLB1, ABI2, APLF, DOK5, RBMX, LRPAP1, SFI1, CAD, ZNF487, SPDYC, UNC119, MKKS, OR52R1,
PISD, DNAJC14, TCF12, KRT31, SGPP2, ZNF514, PHKG2, NUMA1, KAT6B, EMD, HCN4, KCNC3, DNAJC5B, CLLU1-AS1, KCP, ARID3A, HYAL2, FAM120A2P, NFX1, ENPP2, RPL29, FKBP2, OR2B11, MYO3A, PSTK,
SCN2B, TIAM1, TAAR2, NKG7, PAX1, PRSS12, TSPAN32, RWDD4, ZNF765, DSCAML1, MPP4, CCDC69, LMAN1, HCN3, CACNG4, MTAP, PTGR1, LRRC8B, SLC26A11, CYP39A1, PKIB, CFAP68, SKIDA1, SAXO5, ZDHHC1,
CCDC12, GABRB3, RANBP3, FES, RPL30, ALKBH8, ZNF66, IMPACT, PNPT1, TPSG1, ZNF212, MPHOSPH10, C2orf68, PRDX4, BDP1, ASIC4, RHBDD3, BCOR, CCDC140, RBIS, SATB1, CASKIN1, RNF215, CCNF, SIGLEC6,
NEDD4L, GCLC, WDR55, SATL1, TNFRSF4, SLFN11, ITSN1, CARD14, IGHV4-39, COIL, VARS1, DEGS2, LRFN5, EML4, TRAJ37, CNN2, OTULIN, NSMAF, TOP2B, NUCB1, COPS5, EAF1, ADGRA1, PSMB5, CDC42,
MRTFA, C2CD4C, PCDH12, PRNP, BTBD6, KLHL17, MAL2, PLCD3, SPRY3, PDZD11, SLC35H1, OTUD7A, ZNF23, POLR3E, DZANK1, CXCL1, WDR86, AAR2, POLD2, TRAV25, APPBP2, CENPT, PDPR, DSG2, SYNJ2,
CTPS1, WBP4, LRRC4C, DCSTAMP, PPM1K, SAT2, SNIP1, MARS1, GABRB1, ACADM, CSGALNACT1, WNT9B, NRBP2, CARMIL1, CDC25A, PPIH, ST3GAL5, HSPA14, RAP1A, C1QL1, JMJD8, CFAP36, LCA5L, ZNF655, CYRIA,
SLC16A12, KCNA3, RARRES2, EEF1AKMT4, RSBN1L, IRX2-DT, TEC, SEMA6B, LHPP, TFB1M, RAB5C, TOR1A, SPCS3, CENPB, DPCD, RANBP9, LRP3, PAX6, SRD5A1, ZNF550, NAA15, CUL2, ARMC5, ASAH2B, EYA2,
CTDNEP1, SESN2, IGLJ5, PUM2, AK4, POLR3G, AKAP9, MIX23, MTOR, PLA2G2A, GSDMA, EMX1, ZNF528, DDX28, DIPK1B, RABL2A, IRF1, LYPD4, CA11, ZBED1, C1QL4, HPRT1, TRPC4, C5orf52, MEX3B,
RIPPLY3, MAP4K2, HOXA3, RING1, LITAFD, THRB, TXNDC16, H6PD, EP400P1, CYP1A1, RAB7A, ZNF433, LRRIQ1, WT1, CFAP99, SMC4, CCDC28A-AS1, TNFRSF11B, WDR7, OSBPL8, ANAPC4, DZIP1, SLAMF9, EIF3G, WNT4,
ALG11, MICOS10-NBL1, KPNA2, SYN2, EPDR1, WDR97, PTDSS2, KIF22, LMO7, ATP1A3, AGO2, FZD1, TRIM8, MFSD12, UHRF1, SMAD9, XIRP2, MAP3K1, ABCF1, CES5A, ACSL3, STOML1, RHOJ, BRINP3, CIBAR1,
HNRNPH3, BLOC1S5, CNDP2, NAP1L5, DHDDS, NCAPD3, TMEM219, PABPC4L, ABCB5, HAP1, SLC25A29, LAMP5, PRKN, CFAP418, MIER1, GPR25, TEX261, TRIM45, SMARCD2, MZB1, ABCB6, PIGW, CHD1L, PHOSPHO1, ZBTB38,
NRN1, TSHZ2, NGLY1, COA3, ZNF625, CAGE1, MAP3K7, ZNF385D, FUT5, PRR25, STRADB, MCEMP1, ZNF3, IL18BP, JAM3, SLITRK1, C20orf203, BCL2L11, CFAP77, CACNA1A, SEPTIN4, MYH15, AMER2, DIXDC1, UBXN2B,
CHMP6, MRPL45, OR5AU1, NDUFAF3, CCDC141, DMPK, EXOC3L1, OLFM3, ZNF277, TTC39B, TSR3, IQGAP3, CARMIL3, MFAP3, ABCA5, TTLL3, ZNF28, ATXN1, FDXR, NUP42, RNF14, KRABD2, SLC25A12, FAM3D, ARF1,
TRAC, ARMC3, ITCH, AK7, UBALD2, SPRR2G, SOX14, AP1S3, TAS1R1, MZT1, GRIN2B, WDR36, FBLL1, TGM5, B3GALT6, TLX1, PALS1, ARHGAP44, TAAR6, ZNF564, AFMID, S100A7, OR2S2, FBXL16, MAU2,
CHRNA1, TST, ACP2, TMEM91, RIOX1, STPG4, NCDN, MED25, CFAP95, ZNF672, STAC2, SLC38A2, ASNS, TCOF1, APOOL, PRSS45P, ZNF426, HAUS8, OR1L8, SNAP91, SMAD2, CDKL2, MAGEL2, ABTB1, KCNH8,
CCDC110, PHOX2A, TAMALIN, RHBDF1, ERICH4, DOCK11, L1CAM, RPL31, SPACA9, IKZF4, CCDC122, C16orf95, MOAP1, ERLIN2, CD300A, WHRN, FIGNL1, PIP4K2A, RBM48, CDC37L1, ADAMTS3, APP, NIPA1, RCN2, DHRS7,
FBXO40, ZNF639, SVOP, DEFB131B, EPRS1, LRRN4CL, CPNE9, MUC1, KCNQ2, IGHG3, UHMK1, HMGCR, GLIPR1L2, FABP3, NRXN1, MIEF1, NR1I3, PLEKHG5, DNAJC2, PXK, ASB10, SCAMP4, EDF1, RXYLT1, CNTN1,
CCL23, CLSTN1, BBLN, PSMD13, CUTA, PSME1, L3MBTL2, SLC7A5, BNIP3L, CLCC1, DPEP3, DRC8, ITGAX, USP17L2, LIPF, ZNRD2, RAB20, GALNT3, SLC9C1, MLLT1, CCDC80, ADD2, KIF3A, BCAS2, PHACTR1,
SSRP1, OFCC1, CUEDC1, MSGN1, BZW2, ARHGEF37, OR7C2, HOXB3, CHIT1, CHKB-CPT1B, FAM171A2, DPY19L4, FAM107B, USP3, SEC61G, GFUS, KRTDAP, IDH2, NME9, COPG1, SHROOM4, RNF152, ZRANB3, RASL11A, FAM174A,
IGLV5-45, ADGRF2P, CEPT1, PIK3R1, ZNF362, MUTYH, TMEM150A, PPP4R3B, PAWR, FAM135A, FOXM1, ARL8A, IGLV3-22, LIMCH1, REP15, GMDS, PPP4C, RPS6, SLC25A51, MRAP, ZFP41, MRPS14, FAM53C, PHF19, BMPR1A,
LRP4, KIN, CFLAR, HDAC8, CD46, UBE2D1, GALNT2, MBD3, SERPINA9, ITLN2, MDN1, KIDINS220, EIF4E, ZNF580, L3HYPDH, PLXNB2, TOM1L2, ADRB2, DMRT2, PAPSS1, CYBA, STRA8, SGK2, TNR, SEPHS1,
PRKCQ, NFATC2, CCNK, HDGFL2, ZNF783, LGALS4, GARIN1B, JKAMP, NTN1, DDX25, SLC2A10, ABHD3, NIPSNAP3B, ACKR2, SLC31A1, MOSPD1, TRPV1, ANO7, TELO2, ACTRT2, FUNDC1, PPP1R14B, C19orf81, PA2G4, GCM1,
SQLE, NPC1, DCLRE1A, ERG28, NDUFAF1, TAC1, CSTF3, CHRD, EFCAB7, FAM220A, PASK, RCVRN, CAV1, PLEKHN1, HOXA13, ROBO2, TRPM3, CENATAC, PSORS1C2, OR10G4, TXNL4B, PTPRE, GNB2, ZNF134, NUS1,
BICD1, C10orf105, CCL4L1, RFPL4B, YBX3, SNCA, TMEM106A, MRPS5, PPP3CA, SNRPD1, SLC6A20, RAVER2, ABI1, GTF2H1, FMN2, TPRA1, SLF1, BPGM, DNAH6, ZNF592, RADX, FBXL2, SLMAP, CCNC, PTPN9,
H1-2, C19orf12, TYK2, GAR1, CPVL, HACD2, DCTN1, MEA1, CWH43, CDKN2C, KRT23, EPHA7, RETN, H2AC21, MAEL, LSM14B, SIX2, VWA5B2, HS3ST4, COX6C, RNF121, CPNE7, ECHDC3, LFNG, COX5A,
DEDD, ODAD2, TRIP6, CHMP4C, MRPL12, LGR4, LY75, TMEM225B, EIF4ENIF1, NXNL2, MAGOHB, SAMD13, PCDH17, ABHD2, IL18R1, NOS3, TMEM229A, NPB, SIDT2, TMEM268, RCBTB1, POU4F1, ZNF385A, CX3CR1, BMP2,
TM4SF1, PEDS1-UBE2V1, SIGMAR1, PINK1, EVC2, PEX16, STAG1, NIM1K, MROH2A, HPS5, RTN4, MAP2K6, EBF2, COG6, RAB8B, TTLL9, PNPO, SNAP23, DLG5, TRAJ57, SERPINA12, POLDIP3, HS1BP3, GPX4, ZNF888,
FOXB2, GNAI3, NCOA1, DDIT3, MAN2A1, ARHGEF2, ACTN3, PPP1R10, GON7, IQCB1, ZNF880, LONRF3, NIPBL, GPR180, TUFM, NIT1, ZIC2, PLEKHA4, POLA2, PABIR3, SIGLEC15, ZNF219, SDHD, NKX2-1, RPS7,
ZNF561, MEFV, MOCS3, C6orf89, HTRA3, KLHL8, DOC2A, STARD3, PAX9, LPO, CCDC116, MLN, CARTPT, KLHL7, CDK5RAP1, NSMF, FAM186A, FXN, RAC3, CA4, KIF17, BRMS1, TRAJ23, HYKK, RAB24,
PXT1, GNPAT, ALAS2, IARS1, TPM4, FAM217B, ZNF429, NEU3, GFM1, BTBD1, STK17B, PLCXD3, CARINH, PCM1, MPP1, HIC1, ANPEP, QSOX1, DPYS, CDC26, ESS2, ELF3, PPFIA2, TERF1, COX7A2L,
ARL11, COX5B, RAD52, KRT85, XK, C4orf54, ZNF215, SPC24, FDXACB1, SELENOP, TMEM272, UNK, FAM20B, DDN, ZNF91, MTHFS, SLC25A44, KCNG1, TDG, NHP2, PIAS4, RAD51, HMGN4, SREK1, ZFC3H1,
PADI1, RFXAP, DHRS2, IL25, IFI27L1, SH2D7, VMA12, NDUFS3, SPATA45, IQCF3, AP5M1, FARP2, NRSN2, EPGN, TDRD3, TMEM145, ZFAND6, PCMTD2, ZC3H6, WARS2, SEPTIN7, ITPKC, TRAJ31, TEKT3, HSD17B2,
PRSS23, DIO3, RSF1, RPL10, CTC1, LETM2, ISLR, ZNF549, KAT14, ENTPD5, POP5, GDAP1, KLK9, GCNT2, HEPACAM2, PTPN14, SLC2A8, SPCS1, CPD, SLC39A8, RPS6KA1, OSBPL9, DNAJC25-GNG10, EXOSC10, EFNB1,
ADAM8, SRL, ATL1, TEX264, CEBPA, SFRP5, APOL3, PPP1R12A, SMCR8, TTLL11, GALT, ERLIN1, RFX8, CHPF2, AKAP1, PPP1CB, BAZ2A, AARD, COQ10B, SCARF1, RPS18, SLC6A8, PEAK3, ENTPD2, TBX1,
UBL5, ACTG2, MTRNR2L4, GP5, HNRNPH1, RBM39, FBXO5, FZD8, SYT3, ATP13A1, PPP2R3A, CIMIP5, MRPL42, IFI27L2, MAP3K10, SLC68A1, CCR2, STRN, RBMX2, PPM1A, RAPGEF1, ANKIB1, EMC8, PSTPIP1, ZNF391,
MYH7B, SLC30A7, NACA, AGFG1, ISG15, CEACAM3, ZBTB37, TRBV10-1, IGKJ5, PKIA, TREM1, DDX41, CFP, PIMREG, C6orf120, MAPK14, OSBP, ZNF605, TNFRSF13B, NUFIP1, POLA1, CSMD1, HTR1B, VSNL1, UNC13A,
USP48, PTPN2, TLE2, PRKCA, SH3YL1, HSD11B2, PLPPR2, FAM76B, GLI3, PRR18, LDHAL6B, NUP35, ZHX1-C8orf76, SMG8, COPB2, OFD1, GAS6, NLRP14, L3MBTL3, KAT5, CDHR3, CACUL1, ABHD11, ZNF614, CATSPERZ,
TET3, VDAC1, ARRDC3, CAND2, PLVAP, SNX22, PEPD, CEBPG, TBX6, GPR78, EFNA4, CFAP45, SPPL2A, KCTD13, SPAST, RNF112, PIGC, SLC25A14, KRT86, VTN, PSMD7, CNPY2, CRAMP1, LKAAEAR1, PPM1L,
SORCS1, PYDC1, C21orf91, XRCC6, EFCAB14, SPMIP7, REELD1, SNX32, TXLNB, NFKBIE, ITGA5, NPTX1, TNNI2, TOMM6, RNF223, CLNK, RPP14, WNT10A, MARCHF4, CASQ1, KRABD1, CBFB, IP6K2, RBM5, WDR64

Transcription factor: SUZ12 (SUZ12 polycomb repressive complex 2 subunit)
